Relations of Homo sapiens CA9 in curated interaction databases, through Pathway Commons

CA9 interacts with ABHD12 (BioGRID) [PMID 28692057]; ACACA (BioGRID) [PMID 23181366]; ADAM8 (BioGRID) [PMID 28692057]; ALCAM (BioGRID) [PMID 28692057]; ALG9 (BioGRID) [PMID 28692057]; AMIGO2 (BioGRID) [PMID 28692057]; ANO10 (BioGRID) [PMID 28692057]; ANO6 (BioGRID) [PMID 28692057]; ANTXR2 (BioGRID) [PMID 28692057]; APLP2 (BioGRID) [PMID 28692057]; APP (BioGRID) [PMID 28692057]; ARF6 (BioGRID) [PMID 28692057]; ARL6IP5 (BioGRID) [PMID 28692057]; ARPC3 (BioGRID) [PMID 28692057]; ATL3 (BioGRID) [PMID 28692057]; ATP13A1 (BioGRID) [PMID 28692057]; ATP1B1 (BioGRID) [PMID 28692057]; ATP4A (BioGRID) [PMID 17255364]; ATP5F1A (BioGRID) [PMID 23181366]; ATP5F1B (BioGRID) [PMID 23181366]; ATP6AP1 (BioGRID) [PMID 28692057]; ATP6AP2 (BioGRID) [PMID 28692057]; ATP6V0A2 (BioGRID) [PMID 28692057]; ATP6V1F (BioGRID) [PMID 28692057]; ATXN10 (BioGRID) [PMID 23181366].
CA9 interacts with AUP1 (BioGRID) [PMID 28692057]; BET1L (BioGRID) [PMID 28692057]; BTN3A2 (BioGRID) [PMID 28692057]; BTN3A3 (BioGRID) [PMID 28692057]; C2CD2 (BioGRID) [PMID 28692057]; C2CD2L (BioGRID) [PMID 28692057]; CA2 (BioGRID) [PMID 23181366]; CALR (BioGRID) [PMID 28692057]; CAND1 (BioGRID) [PMID 23181366, 28388044]; CAND2 (BioGRID) [PMID 23181366]; CCDC47 (BioGRID) [PMID 28692057]; CDCP1 (BioGRID) [PMID 28692057]; CDH1 (BioGRID/HPRD) [PMID 14567991]; CDKAL1 (BioGRID) [PMID 28692057]; CEMIP2 (BioGRID) [PMID 28692057]; CERS2 (BioGRID) [PMID 28692057]; CHP1 (BioGRID) [PMID 28692057]; CISD2 (BioGRID) [PMID 28692057]; CKAP4 (BioGRID) [PMID 28692057]; CLCC1 (BioGRID) [PMID 28692057]; CLCN7 (BioGRID) [PMID 28692057]; CLGN (BioGRID) [PMID 28692057]; CSE1L (BioGRID) [PMID 23181366]; CSRP1 (IntAct/BioGRID) [PMID 32296183]; CTNNA1 (BioGRID/HPRD) [PMID 14567991].
CA9 interacts with CTNNB1 (BioGRID/HPRD) [PMID 14567991, 17220880]; CTSD (BioGRID) [PMID 28692057]; CYB5A (BioGRID) [PMID 28692057]; DAG1 (BioGRID) [PMID 28692057]; DHRS1 (BioGRID) [PMID 28692057]; DHRS7 (BioGRID) [PMID 28692057]; DNAJC1 (BioGRID) [PMID 28692057]; DNAJC16 (BioGRID) [PMID 28692057]; EBAG9 (BioGRID) [PMID 28692057]; EIF2AK3 (BioGRID) [PMID 28692057]; EMC1 (BioGRID) [PMID 28692057]; EMC2 (BioGRID) [PMID 28692057]; EMD (BioGRID) [PMID 28692057]; EVA1A (BioGRID) [PMID 28692057]; FADS2 (BioGRID) [PMID 28692057]; FLOT1 (BioGRID) [PMID 22939629]; FMNL1 (BioGRID) [PMID 28692057]; G3BP2 (BioGRID) [PMID 23181366]; GINM1 (BioGRID) [PMID 28692057]; GLRX3 (IntAct/BioGRID) [PMID 26871637, 32296183]; GPAT3 (BioGRID) [PMID 28692057]; GPAT4 (BioGRID) [PMID 28692057]; GRAMD2B (BioGRID) [PMID 28692057]; HADHA (BioGRID) [PMID 23181366]; HEATR3 (BioGRID) [PMID 23181366].
CA9 interacts with HIF1A (BioGRID) [PMID 23991099, 26164067]; HLA-B (BioGRID) [PMID 28692057]; HLA-C (BioGRID) [PMID 28692057]; HM13 (BioGRID) [PMID 28692057]; HMOX2 (BioGRID) [PMID 28692057]; HSD17B11 (BioGRID) [PMID 28692057]; IGF2R (BioGRID) [PMID 28692057]; IKBIP (BioGRID) [PMID 28692057]; IPO4 (BioGRID) [PMID 23181366]; IPO5 (BioGRID) [PMID 23181366]; IPO7 (BioGRID) [PMID 23181366]; IPO9 (BioGRID) [PMID 23181366]; ITGA2 (BioGRID) [PMID 28692057]; ITGA3 (BioGRID) [PMID 28692057]; ITGA5 (BioGRID) [PMID 28692057]; ITGA6 (BioGRID) [PMID 28692057]; ITGB1 (BioGRID) [PMID 28692057]; ITM2B (BioGRID) [PMID 28692057]; ITPR3 (BioGRID) [PMID 28692057]; KPNA2 (BioGRID) [PMID 23181366]; LDLR (BioGRID) [PMID 28692057]; LEMD3 (BioGRID) [PMID 28692057]; LMAN1 (BioGRID) [PMID 28692057]; LMF2 (BioGRID) [PMID 28692057]; LNPK (BioGRID) [PMID 28692057].
CA9 interacts with LRRC8A (BioGRID) [PMID 28692057]; LYSMD3 (BioGRID) [PMID 28692057]; MACO1 (BioGRID) [PMID 28692057]; MAGT1 (BioGRID) [PMID 28692057]; MBOAT2 (BioGRID) [PMID 28692057]; MBOAT7 (BioGRID) [PMID 28692057]; MCAM (BioGRID) [PMID 28692057]; MICAL2 (BioGRID) [PMID 28692057]; MMGT1 (BioGRID) [PMID 28692057]; MMP14 (BioGRID) [PMID 28692057]; MXRA8 (BioGRID) [PMID 28692057]; NBAS (BioGRID) [PMID 28692057]; NDC1 (BioGRID) [PMID 28692057]; NRP1 (BioGRID) [PMID 28692057]; NUP35 (BioGRID) [PMID 28692057]; PANX1 (BioGRID) [PMID 28692057]; PBXIP1 (BioGRID) [PMID 28692057]; PGRMC2 (BioGRID) [PMID 28692057]; PIGS (BioGRID) [PMID 28692057]; PIGU (BioGRID) [PMID 28692057]; PLAT (BioGRID) [PMID 28692057]; PLPP3 (BioGRID) [PMID 28692057]; POR (BioGRID) [PMID 28692057]; PTDSS1 (BioGRID) [PMID 28692057]; PTPN1 (BioGRID) [PMID 28692057].
CA9 interacts with PTPN2 (BioGRID) [PMID 28692057]; RAB27A (BioGRID) [PMID 28692057]; RAB27B (BioGRID) [PMID 28692057]; RABL3 (BioGRID) [PMID 28692057]; RELL1 (BioGRID) [PMID 28692057]; RETSAT (BioGRID) [PMID 28692057]; RPN1 (BioGRID) [PMID 28692057]; RPS5 (BioGRID) [PMID 23181366]; RTCB (BioGRID) [PMID 23181366]; RUSF1 (BioGRID) [PMID 28692057]; SAAL1 (BioGRID) [PMID 23181366]; SACM1L (BioGRID) [PMID 28692057]; SCAMP2 (BioGRID) [PMID 28692057]; SEC11A (BioGRID) [PMID 28692057]; SGPL1 (BioGRID) [PMID 28692057]; SLC20A1 (BioGRID) [PMID 28692057]; SLC27A4 (BioGRID) [PMID 28692057]; SLC29A1 (BioGRID) [PMID 28692057]; SLC30A7 (BioGRID) [PMID 28692057]; SLC33A1 (BioGRID) [PMID 28692057]; SLC35A2 (BioGRID) [PMID 28692057]; SLC35E1 (BioGRID) [PMID 28692057]; SLC38A1 (BioGRID) [PMID 28692057]; SLC38A2 (BioGRID) [PMID 28692057]; SLC39A10 (BioGRID) [PMID 28692057].
CA9 interacts with SLC39A14 (BioGRID) [PMID 28692057]; SLC3A2 (BioGRID) [PMID 28692057]; SLC4A7 (BioGRID) [PMID 28692057]; SLC5A3 (BioGRID) [PMID 28692057]; SMPD4 (BioGRID) [PMID 28692057]; SOAT1 (BioGRID) [PMID 28692057]; SOX2 (IntAct) [PMID 34591642]; SPCS1 (BioGRID) [PMID 28692057]; SPCS2 (BioGRID) [PMID 28692057]; SPCS3 (BioGRID) [PMID 28692057]; SPINT2 (BioGRID) [PMID 28692057]; SPRY4 (BioGRID) [PMID 28692057]; SPTLC2 (BioGRID) [PMID 28692057]; SRPRA (BioGRID) [PMID 28692057]; SRPRB (BioGRID) [PMID 23181366]; SSR1 (BioGRID) [PMID 28692057]; STAT3 (BioGRID) [PMID 23991099]; STEAP3 (BioGRID) [PMID 28692057]; STIM1 (BioGRID) [PMID 28692057]; STIM2 (BioGRID) [PMID 28692057]; STT3B (BioGRID) [PMID 28692057]; STX10 (BioGRID) [PMID 28692057]; SUN1 (BioGRID) [PMID 28692057]; SUN2 (BioGRID) [PMID 28692057]; SYNE3 (BioGRID) [PMID 28692057].
CA9 interacts with TAF1 (BIND) [PMID 12808131]; TAP1 (BioGRID) [PMID 28692057]; TAPT1 (BioGRID) [PMID 28692057]; TBL2 (BioGRID) [PMID 28692057]; TCF4 (BioGRID) [PMID 17220880]; TEX264 (BioGRID) [PMID 28692057]; TIMP3 (BioGRID) [PMID 28692057]; TMEM199 (BioGRID) [PMID 28692057]; TMEM201 (BioGRID) [PMID 28692057]; TMEM214 (BioGRID) [PMID 28692057]; TMEM38B (BioGRID) [PMID 28692057]; TMEM43 (BioGRID) [PMID 28692057]; TMEM59 (BioGRID) [PMID 28692057]; TMEM9 (BioGRID) [PMID 28692057]; TMPO (BioGRID) [PMID 28692057]; TMX1 (BioGRID) [PMID 28692057]; TMX2 (BioGRID) [PMID 28692057]; TNPO1 (BioGRID) [PMID 23181366]; TNPO3 (BioGRID) [PMID 23181366]; TOR1AIP1 (BioGRID) [PMID 28692057]; TOR1AIP2 (BioGRID) [PMID 28692057]; TRIP11 (BioGRID) [PMID 28692057]; TRPM7 (BioGRID) [PMID 28692057]; TUSC3 (BioGRID) [PMID 28692057]; UBXN4 (BioGRID) [PMID 28692057].
CA9 interacts with USE1 (BioGRID) [PMID 28692057]; VANGL1 (BioGRID) [PMID 28692057]; VAT1 (BioGRID) [PMID 28692057]; VEZT (BioGRID) [PMID 28692057]; VMA21 (BioGRID) [PMID 28692057]; VMP1 (BioGRID) [PMID 28692057]; VPS13A (BioGRID) [PMID 28692057]; VRK2 (BioGRID) [PMID 28692057]; WFS1 (BioGRID) [PMID 28692057]; XPO1 (BioGRID) [PMID 23181366]; XPO5 (BioGRID) [PMID 23181366]; XPOT (BioGRID) [PMID 23181366].